# mitochondrial translation

Organism: Sus scrofa
Source: Gene Ontology annotations
Aspect: biological process
Evidence codes: IBA biological aspect of ancestor; IEA electronic annotation

The chemical reactions and pathways resulting in the formation of a protein in a mitochondrion. This is a ribosome-mediated process in which the information in messenger RNA (mRNA) is used to specify the sequence of amino acids in the protein; the mitochondrion has its own ribosomes and transfer RNAs, and uses a genetic code that differs from the nuclear code.

Genes annotated directly (1):
- MRPL43 (mitochondrial ribosomal protein L43): involved in, IEA; IBA

Genes annotated directly: involved in, IEA (10):
- MRPS18B (mitochondrial ribosomal protein S18B)
- MRPS27 (mitochondrial ribosomal protein S27)
- FASTKD2 (FAST kinase domains 2)
- PTCD3 (pentatricopeptide repeat domain 3)
- MRPS35 (mitochondrial ribosomal protein S35)
- CHCHD1 (coiled-coil-helix-coiled-coil-helix domain containing 1)
- DAP3 (death associated protein 3)
- TSFM (Ts translation elongation factor, mitochondrial)
- GADD45GIP1 (GADD45G interacting protein 1)
- MRPL52 (mitochondrial ribosomal protein L52)

Genes annotated directly: involved in, IBA (13):
A0A8D0ZHN3 HARS2 IARS2 LARS2 MRPL16 MRPL17 MRPL2 MRPL23 MRPL32 MRPL47 MRPL9 MRPS34 RARS2

Genes annotated directly: involved in, IBA; IEA (5):
- GATB (glutamyl-tRNA amidotransferase subunit B)
- GATC (glutamyl-tRNA amidotransferase subunit C)
- GFM2 (GTP dependent ribosome recycling factor mitochondrial 2)
- MRPS14 (mitochondrial ribosomal protein S14)
- QRSL1 (glutaminyl-tRNA amidotransferase subunit QRSL1)

Further genes annotated to more specific terms (16):
AARS2, DARS2, EARS2, GARS1, GFM1, MRPL44, MRPL58, MRRF, MTIF3, MTRES1, MTRF1, MTRF1L, MTRFR, SARS2, TUFM, WARS2

Identifier: GO:0032543
Synonyms: mitochondrial protein anabolism; mitochondrial protein biosynthesis; mitochondrial protein formation; mitochondrial protein synthesis; mitochondrial protein translation
Parent terms: is a translation; part of mitochondrial gene expression
Child terms with annotated genes: mitochondrial translational initiation (1); mitochondrial translational elongation (7); mitochondrial translational termination (4); tRNA aminoacylation for mitochondrial protein translation (6)
